Organism: Mus musculus
Source: Alliance of Genome Resources curated wild-type expression (part 2 of 6)
Aspect: anatomical structure
Further genes annotated only to more specific terms: 3209

Genes expressed here, continued:
- Smpd1: (TS22, RNA in situ) PMID:14681479
- Scrt1 (scratch family zinc finger 1): (TS19, RNA in situ) PMID:16602821; (TS19, RNA in situ) PMID:20059953; 1 more
- Acadl: (TS22, RNA in situ) PMID:14681479
- Dscam (DS cell adhesion molecule): (TS19, RNA in situ) PMID:9426258; (TS20, RNA in situ) PMID:12435380
- Psmb1: (TS19, RNA in situ) PMID:16602821
- Hsd11b1: (TS22, RNA in situ) PMID:14681479
- Gna13 (guanine nucleotide binding protein, alpha 13): (TS19, RNA in situ) PMID:16602821
- Fgfr1: (TS22, immunohistochemistry) PMID:12209838; (TS15, RNA in situ) PMID:1321062; 4 more
- Cdk5rap2: (TS19, RNA in situ) PMID:16602821
- Pgk1: (TS22, RNA in situ) PMID:14681479
- Atg12: (TS19, RNA in situ) PMID:16602821
- Esrrg: (TS26, RNA in situ) PMID:11025225
- Cln5: (TS19, RNA in situ) PMID:16602821
- Ryk (receptor-like tyrosine kinase): (TS22, RNA in situ) PMID:14681479
- Rcor2 (REST corepressor 2): (TS17, RNA in situ) PMID:20059953; (TS19, RNA in situ) PMID:20059953; 1 more
- Ghrh: (TS22, RNA in situ) PMID:14681479
- Phc1: (TS22, RNA in situ) PMID:14681479
- E2f3: (TS22, RNA in situ) PMID:14681479
- Ccdc91: (TS19, RNA in situ) PMID:16602821
- Wars1: (TS22, RNA in situ) PMID:14681479; (TS19, RNA in situ) PMID:16602821
- Plp2: (TS19, RNA in situ) PMID:16602821
- Efna2 (ephrin A2): (TS22, RNA in situ) PMID:14681479; (TS19, RNA in situ) PMID:16602821
- Cln8: (TS19, RNA in situ) PMID:16602821
- Mast2: (TS19, RNA in situ) PMID:16602821
- Ppp6c: (TS19, RNA in situ) PMID:16602821
- Cdkn1a: (TS22, RNA in situ) PMID:14681479; (TS19, RNA in situ) PMID:16602821
- Caml: (TS19, RNA in situ) PMID:16602821
- Dgkb: (TS19, RNA in situ) PMID:16602821
- Fam193b: (TS19, RNA in situ) PMID:16602821
- Mapk15: (TS23, RNA in situ) PMID:21267068
- Chdh: (TS22, RNA in situ) PMID:14681479
- Ctsd (cathepsin D): (TS19, RNA in situ) PMID:16602821; (TS18, RNA in situ) PMID:21648018
- Adat1: (TS22, RNA in situ) PMID:14681479
- Vdac1: (TS19, RNA in situ) PMID:16602821
- Arc: (TS19, RNA in situ) PMID:16602821
- Otp: (TS17, RNA in situ) PMID:7913821; (TS27, RNA in situ) PMID:21525287; 6 more
- Lgr5: (TS21, RNA in situ) PMID:9920770
- Jarid2: (TS22, RNA in situ) PMID:14681479
- Rfx4: (TS17, RNA in situ) PMID:15618518; (TS15, RNA in situ) PMID:12925582
- Irx6: (TS17, RNA in situ) PMID:15618518
- Mgst1: (TS22, RNA in situ) PMID:14681479
- Stx3: (TS19, RNA in situ) PMID:16602821
- Mta2: (TS17, RNA in situ) PMID:20059953
- Ptch1 (patched 1): (TS17, RNA in situ) PMID:28807898; (TS17, RNA in situ) PMID:23674600; 9 more
- Kctd13: (TS19, RNA in situ) PMID:16602821
- Cpt1c: (TS22, RNA in situ) PMID:14681479; (TS19, RNA in situ) PMID:16602821
- Mab21l1 (mab-21-like 1): (TS20, RNA in situ) PMID:10349626
- Ppp1r11: (TS19, RNA in situ) PMID:16602821
- Ddr1: (TS19, RNA in situ) PMID:16602821
- Nudt21 (nudix hydrolase 21): (TS19, RNA in situ) PMID:16602821; (TS22, RNA in situ) PMID:14681479
- Prps2: (TS19, RNA in situ) PMID:16602821
- Rsrp1: (TS19, RNA in situ) PMID:16602821
- Kif17: (TS19, RNA in situ) PMID:16602821
- Dnm2: (TS19, RNA in situ) PMID:16602821
- Lamb3: (TS19, RNA in situ) PMID:16602821
- Fam222b: (TS19, RNA in situ) PMID:16602821
- Eaf2: (TS20, RNA in situ) PMID:14517999
- Dmtn: (TS19, RNA in situ) PMID:16602821
- Prickle2: (TS28, RNA in situ) PMID:16487141
- Onecut1: (TS17, RNA in situ) PMID:9441665; (TS17, RNA in situ) PMID:15618518
- Plpp1 (phospholipid phosphatase 1): (TS22, RNA in situ) PMID:14681479
- Nomo1: (TS19, RNA in situ) PMID:16602821
- Cdk4: (TS22, RNA in situ) PMID:14681479; (TS17, RNA in situ) PMID:20059953; 1 more
- Sema7a: (TS22, RNA in situ) PMID:14681479; (TS19, RNA in situ) PMID:16602821
- Rpp14: (TS22, RNA in situ) PMID:14681479
- Mc4r: (TS22, RNA in situ) PMID:14681479
- Pou3f4: (TS15, RNA in situ) PMID:23674600; (TS19, RNA in situ) PMID:16602821; 3 more
- Bcl7a: (TS23, RNA in situ) PMID:21267068
- Nipbl: (TS22, RNA in situ) PMID:14681479
- Kiss1: (TS21, RNA in situ) PMID:24130552; (TS23, RNA in situ) PMID:24130552
- Unc5c: (TS20, RNA in situ) PMID:31351040; (TS28, RNA in situ) PMID:21862448; 1 more
- Map3k5: (TS19, RNA in situ) PMID:16602821; (TS22, RNA in situ) PMID:14681479
- Chst15: (TS22, RNA in situ) PMID:14681479
- Atp2b3 (ATPase, Ca++ transporting, plasma membrane 3): (TS22, RNA in situ) PMID:14681479
- Barhl1 (BarH like homeobox 1): (TS20, RNA in situ) PMID:10814725; (TS15, RNA in situ) PMID:10814725; 5 more
- Pou5f1: (TS19, RNA in situ) PMID:16602821
- Rps6ka3: (TS19, RNA in situ) PMID:16602821
- Htr1d: (TS19, RNA in situ) PMID:16602821
- Pgam2: (TS22, RNA in situ) PMID:14681479
- Crls1: (TS22, RNA in situ) PMID:14681479
- Tcf4: (TS22, RNA in situ) PMID:14681479
- Xpr1: (TS23, RNA in situ) PMID:21267068
- Ldb3: (TS22, RNA in situ) PMID:14681479
- Ndfip2: (TS19, RNA in situ) PMID:16602821
- Cdc14a: (TS22, RNA in situ) PMID:14681479
- Nfs1: (TS19, RNA in situ) PMID:16602821
- Akap12: (TS19, RNA in situ) PMID:16602821
- Prodh2: (TS22, RNA in situ) PMID:14681479
- Pla2g12a: (TS22, RNA in situ) PMID:14681479
- Usp9x: (TS20, RNA in situ) PMID:9178254
- Etf1: (TS19, RNA in situ) PMID:16602821
- Nrtn (neurturin): (TS19, RNA in situ) PMID:16602821
- Slc4a10: (TS22, RNA in situ) PMID:14681479
- Pnpo: (TS22, RNA in situ) PMID:14681479
- Foxj2: (TS19, RNA in situ) PMID:16602821; (TS22, RNA in situ) PMID:14681479
- Cux1: (TS22, RNA in situ) PMID:14681479
- Kcnab2: (TS19, RNA in situ) PMID:16602821
- Oosp2: (TS19, RNA in situ) PMID:16602821
- Ftsj3: (TS19, RNA in situ) PMID:16602821
- Sik1: (TS22, RNA in situ) PMID:14681479
- Ca10: (TS22, RNA in situ) PMID:14681479
- Gmps: (TS22, RNA in situ) PMID:14681479
- Slc45a4: (TS19, RNA in situ) PMID:16602821
- Acot7: (TS19, RNA in situ) PMID:16602821; (TS22, RNA in situ) PMID:14681479
- Kpna2: (TS22, RNA in situ) PMID:14681479
- Gabpa: (TS22, RNA in situ) PMID:14681479
- Plxdc2: (TS19, knock-in reporter) PMID:17280871
- Sncg: (TS19, RNA in situ) PMID:16602821
- Npy2r: (TS19, RNA in situ) PMID:16602821
- 9130024F11Rik: (TS22, RNA in situ) PMID:14681479
- Rnaseh1: (TS19, RNA in situ) PMID:16602821
- Hacl1: (TS19, RNA in situ) PMID:16602821
- Aspm: (TS21, RNA in situ) PMID:12351193
- Map2k2: (TS22, RNA in situ) PMID:14681479
- Wnt5a: (TS19, immunohistochemistry) PMID:18351662; (TS15, RNA in situ) PMID:8275860; 3 more
- Rxrg: (TS22, RNA in situ) PMID:14681479; (TS19, RNA in situ) PMID:8199055
- Ddx17: (TS19, RNA in situ) PMID:16602821
- Copg1: (TS22, RNA in situ) PMID:14681479
- Nyap1: (TS23, RNA in situ) PMID:21267068
- Nkx3-2: (TS22, RNA in situ) PMID:14681479
- Sfswap: (TS19, RNA in situ) PMID:16602821
- Ppp4r1: (TS19, RNA in situ) PMID:16602821
- Ednrb: (TS19, knock-in reporter) PMID:12812796; (TS19, RNA in situ) PMID:16602821
- Mdh1: (TS22, RNA in situ) PMID:14681479
- Amigo1 (adhesion molecule with Ig like domain 1): (TS19, RNA in situ) PMID:16602821
- Rnf227: (TS23, RNA in situ) PMID:21267068
- Lrrtm1: (TS19, RNA in situ) PMID:16602821
- Phip: (TS19, RNA in situ) PMID:16602821
- Bbs1 (Bardet-Biedl syndrome 1): (TS19, RNA in situ) PMID:16602821
- Gsk3b: (TS28, western) PMID:12065620; (TS19, RNA in situ) PMID:16602821
- Ccr6: (TS19, RNA in situ) PMID:16602821
- Tal1: (TS16, RNA in situ) PMID:15618518; (TS15, RNA in situ) PMID:20059953; 2 more
- Nos3: (TS22, RNA in situ) PMID:14681479
- Abcb7: (TS19, RNA in situ) PMID:16602821
- Ak2: (TS22, RNA in situ) PMID:14681479
- Cdc42ep1: (TS19, RNA in situ) PMID:16602821
- Mcm4: (TS15, RNA in situ) PMID:20059953; (TS17, RNA in situ) PMID:20059953
- Celf2: (TS19, RNA in situ) PMID:16602821
- Plxna1: (TS19, RNA in situ) PMID:16602821; (TS22, RNA in situ) PMID:15661641
- Mis18a: (TS22, RNA in situ) PMID:14681479
- Acox1: (TS22, RNA in situ) PMID:14681479
- Aph1a: (TS19, RNA in situ) PMID:16602821
- Got1: (TS22, RNA in situ) PMID:14681479
- Pigq: (TS22, RNA in situ) PMID:14681479
- Cbln1 (cerebellin 1 precursor protein): (TS23, RNA in situ) PMID:16930405; (TS28, RNA in situ) PMID:16930405; 6 more
- Cdk5: (TS22, RNA in situ) PMID:14681479; (TS19, RNA in situ) PMID:16602821
- Adcy9: (TS22, RNA in situ) PMID:14681479
- Tle1: (TS22, RNA in situ) PMID:8645603; (TS22, RNA in situ) PMID:14681479; 2 more
- A330009N23Rik (RIKEN cDNA A330009N23 gene): (TS19, RNA in situ) PMID:16602821; (TS23, RNA in situ) PMID:21267068
- Psen2: (TS19, RNA in situ) PMID:16602821
- Zhx3: (TS22, RNA in situ) PMID:14681479
- Crat: (TS22, RNA in situ) PMID:14681479
- Zfp207 (zinc finger protein 207): (TS19, RNA in situ) PMID:16602821
- Hacd4: (TS19, RNA in situ) PMID:16602821
- Pou3f3: (TS22, RNA in situ) PMID:14681479
- Fez1: (TS17, RNA in situ) PMID:15649943
- Cxcr5: (TS19, RNA in situ) PMID:16602821
- Ncf1: (TS22, RNA in situ) PMID:14681479
- Elf2: (TS19, RNA in situ) PMID:16602821
- Xcr1: (TS19, RNA in situ) PMID:16602821
- Cacna1h: (TS23, RNA in situ) PMID:12060068; (TS20, RNA in situ) PMID:12060068
- Lpar2: (TS19, RNA in situ) PMID:16602821
- Rgs9: (TS19, RNA in situ) PMID:16602821
- Dlg2: (TS19, RNA in situ) PMID:16602821
- Penk: (TS19, RNA in situ) PMID:16602821; (TS22, RNA in situ) PMID:14681479
- Rfx7: (TS22, RNA in situ) PMID:14681479
- Ralgapb: (TS19, RNA in situ) PMID:16602821
- Prmt2: (TS22, RNA in situ) PMID:14681479
- Hmx3: (TS17, RNA in situ) PMID:11091080; (TS23, RNA in situ) PMID:8541222; 1 more
- Rpp25 (ribonuclease P/MRP 25 subunit): (TS22, RNA in situ) PMID:14681479
- Rnf149: (TS22, RNA in situ) PMID:14681479
- Ndn: (TS17, immunohistochemistry) PMID:24039599; (TS20, RNA in situ) PMID:14643685; 8 more
- Myt1: (TS17, RNA in situ) PMID:15618518; (TS17, RNA in situ) PMID:24214099
- Ehmt2: (TS22, RNA in situ) PMID:14681479
- Wnt11: (TS20, RNA in situ) PMID:18351662; (TS19, RNA in situ) PMID:18351662; 3 more
- Zscan22: (TS19, RNA in situ) PMID:16602821
- Inpp4b (inositol polyphosphate-4-phosphatase, type II): (TS22, RNA in situ) PMID:14681479
- Rad21: (TS22, RNA in situ) PMID:14681479
- Klf7: (TS17, RNA in situ) PMID:15618518
- C130023C23Rik: (TS19, RNA in situ) PMID:16602821
- Atp6ap1: (TS22, RNA in situ) PMID:14681479
- Ngfr: (TS22, RNA in situ) PMID:14681479; (TS19, RNA in situ) PMID:16602821
- Fzd6: (TS20, RNA in situ) PMID:18351662; (TS20, RNA in situ) PMID:17582687; 5 more
- Rab18: (TS19, RNA in situ) PMID:16602821
- Pla2g5: (TS22, RNA in situ) PMID:14681479
- Polr2l: (TS22, RNA in situ) PMID:14681479
- Cdca7: (TS22, RNA in situ) PMID:14681479
- Snhg1 (small nucleolar RNA host gene 1): (TS19, RNA in situ) PMID:16602821
- Aplnr: (TS19, RNA in situ) PMID:16602821
- Mitf: (TS23, RNA in situ) PMID:21267068
- Efna1: (TS22, RNA in situ) PMID:14681479; (TS19, RNA in situ) PMID:16602821
- Gmppa: (TS19, RNA in situ) PMID:16602821
- Rbfox3: (TS19, RNA in situ) PMID:16602821; (TS19, immunohistochemistry) PMID:33462115
- Ppp1cc: (TS19, RNA in situ) PMID:16602821
- Zic4: (TS20, RNA in situ) PMID:31351040; (TS17, RNA in situ) PMID:15895369; 2 more
- Rad54b: (TS22, RNA in situ) PMID:14681479
- Cdkn2a: (TS19, RNA in situ) PMID:16602821
- Prr12 (proline rich 12): (TS19, RNA in situ) PMID:16602821
- Fads2: (TS22, RNA in situ) PMID:14681479
- Cartpt: (TS18, RNA in situ) PMID:16860307; (TS19, RNA in situ) PMID:16860307
- Adora2b: (TS19, RNA in situ) PMID:16602821
- Rgs8: (TS19, RNA in situ) PMID:16602821
- Aacs: (TS22, RNA in situ) PMID:14681479
- Mxd1: (TS22, RNA in situ) PMID:14681479
- Lingo1: (TS21, immunohistochemistry) PMID:30201307; (TS19, RNA in situ) PMID:16602821
- Acsl4: (TS23, RNA in situ) PMID:21267068
- Med26: (TS19, RNA in situ) PMID:16602821
- Agk: (TS22, RNA in situ) PMID:14681479
- S1pr4: (TS19, RNA in situ) PMID:16602821
- C130051G18Rik: (TS19, RNA in situ) PMID:16602821
- Capg: (TS19, RNA in situ) PMID:16602821
- Scaf4: (TS22, RNA in situ) PMID:14681479
- Slc31a1: (TS22, RNA in situ) PMID:14681479
- Runx2: (TS16, RNA in situ) PMID:15618518; (TS18, RNA in situ) PMID:15618518
- Cxcr4 (C-X-C motif chemokine receptor 4): (TS22, RNA in situ) PMID:38095299; (TS25, RNA in situ) PMID:38095299; 3 more
- Galnt16: (TS22, RNA in situ) PMID:14681479
- Lrfn1: (TS25, RNA in situ) PMID:16828986; (TS28, RNA in situ) PMID:16828986; 1 more
- Dlx1: (TS16, RNA in situ) PMID:1346742; (TS16, RNA in situ) PMID:1363370; 22 more
- Lrrn3: (TS19, RNA in situ) PMID:16602821; (TS17, RNA in situ) PMID:18848646
- Ccdc163: (TS19, RNA in situ) PMID:16602821
- Ywhaz: (TS19, RNA in situ) PMID:16602821
- Sos1: (TS19, RNA in situ) PMID:16602821
- Uso1 (USO1 vesicle docking factor): (TS19, RNA in situ) PMID:16602821
- Pcna: (TS19, immunohistochemistry) PMID:22101279; (TS23, RNA in situ) PMID:21267068; 1 more
- Lhx4: (TS22, RNA in situ) PMID:14681479
- Nudc: (TS22, RNA in situ) PMID:14681479
- Nras: (TS19, RNA in situ) PMID:16602821
- Sim2: (TS22, RNA in situ) PMID:14681479; (TS19, RNA in situ) PMID:16860307; 12 more
- Chic1: (TS19, RNA in situ) PMID:16602821
- Naa25: (TS19, immunohistochemistry) PMID:22101279
- Spata2: (TS19, RNA in situ) PMID:16602821
- Irx5: (TS24, RNA in situ) PMID:20436479; (TS19, RNA in situ) PMID:20436479; 5 more
- Cdh2: (TS20, immunohistochemistry) PMID:9240562; (TS22, RNA in situ) PMID:14681479; 1 more
- Il1rapl2: (TS20, RNA in situ) PMID:11587848
- Mras: (TS19, RNA in situ) PMID:18977283
- Irak4: (TS19, RNA in situ) PMID:16602821
- Sema3c (sema domain, immunoglobulin domain (Ig), short basic domain, secreted, (semaphorin) 3C): (TS19, RNA in situ) PMID:16602821; (TS22, RNA in situ) PMID:14681479
- Cdh20: (TS22, RNA in situ) PMID:14681479
- Barx2: (TS17, RNA in situ) PMID:15618518
- Pcyt2 (phosphate cytidylyltransferase 2, ethanolamine): (TS22, RNA in situ) PMID:14681479
- Stau1: (TS19, RNA in situ) PMID:16602821
- Olfm1: (TS19, RNA in situ) PMID:16602821; (TS23, RNA in situ) PMID:21267068
- Chrm3 (cholinergic receptor, muscarinic 3, cardiac): (TS22, RNA in situ) PMID:14681479; (TS19, RNA in situ) PMID:16602821
- Anp32a: (TS22, RNA in situ) PMID:14681479
- Spock3: (TS19, RNA in situ) PMID:16602821
- Il10rb: (TS22, RNA in situ) PMID:14681479
- Pcp2: (TS19, RNA in situ) PMID:16602821
- Zer1: (TS19, RNA in situ) PMID:16602821
- Egr1: (TS19, RNA in situ) PMID:16602821
- Ndel1: (TS22, RNA in situ) PMID:14681479
- Acvr1: (TS19, RNA in situ) PMID:16602821; (TS22, RNA in situ) PMID:16384867
- Steap1: (TS19, RNA in situ) PMID:16602821
- Tesk2: (TS22, RNA in situ) PMID:14681479
- Hgf: (TS19, RNA in situ) PMID:16602821
- Gmfb: (TS17, RT-PCR) PMID:11435704
- F2r: (TS19, RNA in situ) PMID:16602821
- Igf2bp1: (TS19, RNA in situ) PMID:20436479
- Adarb1: (TS19, RNA in situ) PMID:16602821
- Pklr: (TS22, RNA in situ) PMID:14681479
- Odc1: (TS22, RNA in situ) PMID:14681479; (TS19, RNA in situ) PMID:16602821
- Ank1 (ankyrin 1, erythroid): (TS19, RNA in situ) PMID:16602821
- Akna: (TS19, RNA in situ) PMID:16602821; (TS22, RNA in situ) PMID:14681479
- Stau2: (TS19, RNA in situ) PMID:16602821
- Syt1: (TS22, RNA in situ) PMID:14681479; (TS23, RNA in situ) PMID:21267068
- Hspa12b: (TS19, RNA in situ) PMID:16602821
- B3galnt1: (TS22, RNA in situ) PMID:14681479
- Ahctf1: (TS19, RNA in situ) PMID:16602821
- Acad8: (TS22, RNA in situ) PMID:14681479
- Uchl1: (TS19, RNA in situ) PMID:16602821; (TS22, RNA in situ) PMID:14681479
- Xpo1: (TS22, RNA in situ) PMID:14681479
- Pip5k1a: (TS22, RNA in situ) PMID:14681479
- Bche: (TS22, RNA in situ) PMID:14681479
- Syt10: (TS22, RNA in situ) PMID:14681479
- Slc18a2: (TS22, RNA in situ) PMID:14681479
- Wnt5b: (TS19, RNA in situ) PMID:18364260; (TS19, RNA in situ) PMID:16602821
- Ifit1: (TS22, RNA in situ) PMID:14681479
- Gphn: (TS19, RNA in situ) PMID:16602821
- Atg3: (TS19, RNA in situ) PMID:16602821
- Ldb1: (TS19, RNA in situ) PMID:16602821
- Vsx2: (TS19, RNA in situ) PMID:16602821
- Gnrh1: (TS23, RNA in situ) PMID:2682637; (TS24, immunohistochemistry) PMID:2655994; 6 more
- Ndufs1: (TS22, RNA in situ) PMID:14681479
- App (amyloid beta precursor protein): (TS22, RNA in situ) PMID:14681479
- Foxc2: (TS19, RNA in situ) PMID:16602821
- Atp5if1: (TS19, RNA in situ) PMID:16602821
- Zfp503 (zinc finger protein 503): (TS18, RNA in situ) PMID:21945624; (TS22, RNA in situ) PMID:14681479
- Fut4: (TS21, immunohistochemistry) PMID:10862153; (TS21, immunohistochemistry) PMID:12209838; 19 more
- Podxl: (TS28, RNA in situ) PMID:15661640; (TS26, RNA in situ) PMID:15661640; 2 more
- Adra1b: (TS28, RT-PCR) PMID:9365205; (TS27, RT-PCR) PMID:9365205; 8 more
- Cln6: (TS19, RNA in situ) PMID:16602821
- Tmed4: (TS19, RNA in situ) PMID:16602821
- Akap9: (TS19, RNA in situ) PMID:16602821
- Maoa: (TS22, RNA in situ) PMID:14681479; (TS19, RNA in situ) PMID:16602821
- Srrm1: (TS19, RNA in situ) PMID:16602821
- Tsc2: (TS19, RNA in situ) PMID:16602821
- Krt18: (TS19, RNA in situ) PMID:16602821
- Kcnj15: (TS22, RNA in situ) PMID:14681479
- P4ha3: (TS22, RNA in situ) PMID:14681479
- Csf1r: (TS19, RNA in situ) PMID:16602821
- Mgat4b: (TS22, RNA in situ) PMID:14681479
- Ms4a1: (TS19, RNA in situ) PMID:16602821
- Med1: (TS19, RNA in situ) PMID:16602821
- Aass: (TS22, RNA in situ) PMID:14681479
- Parvb: (TS22, RNA in situ) PMID:14681479
- Ehhadh: (TS19, RNA in situ) PMID:16602821; (TS22, RNA in situ) PMID:14681479
- Grin3b: (TS19, RNA in situ) PMID:16602821
- Hnrnpab: (TS15, RNA in situ) PMID:20059953; (TS19, RNA in situ) PMID:20059953; 2 more
- Cflar: (TS19, RNA in situ) PMID:16602821
- Acaca: (TS22, RNA in situ) PMID:14681479
- Pde5a: (TS22, RNA in situ) PMID:14681479
- Tbr1: (TS20, RNA in situ) PMID:23307637; (TS20, immunohistochemistry) PMID:23307637; 1 more
- Zeb1: (TS19, knock-in reporter) PMID:16598713; (TS17, knock-in reporter) PMID:16598713; 1 more
- Lss: (TS22, RNA in situ) PMID:14681479
- Mm2pr: (TS19, RNA in situ) PMID:16602821
- Dpysl2: (TS19, RNA in situ) PMID:16602821; (TS22, RNA in situ) PMID:14681479
- mt-Nd5: (TS19, RNA in situ) PMID:16602821
- Prkcz: (TS22, RNA in situ) PMID:14681479; (TS19, RNA in situ) PMID:16602821; 1 more
- Avp: (TS22, RNA in situ) PMID:14681479
- Dnajb5: (TS23, RNA in situ) PMID:21267068
- Txnip: (TS22, RNA in situ) PMID:14681479
- Agtr1a: (TS19, RNA in situ) PMID:16602821
- Nek7: (TS22, RNA in situ) PMID:14681479
- 4930507D05Rik: (TS19, RNA in situ) PMID:16602821
- Kif1b: (TS19, RNA in situ) PMID:16602821
- Snrpe: (TS19, RNA in situ) PMID:16602821
- Cck: (TS19, RNA in situ) PMID:16602821; (TS25, RNA in situ) PMID:18462884; 2 more
- Plcb1: (TS22, RNA in situ) PMID:14681479
- Cntn2: (TS23, immunohistochemistry) PMID:8089271; (TS22, immunohistochemistry) PMID:8089271; 5 more
- Mtmr7: (TS22, RNA in situ) PMID:14681479; (TS19, RNA in situ) PMID:16602821; 1 more
- Nr1d2: (TS20, RNA in situ) PMID:9620453; (TS22, RNA in situ) PMID:14681479
- Agpat3: (TS22, RNA in situ) PMID:14681479
- Ptprm: (TS22, RNA in situ) PMID:14681479
- Igfbpl1: (TS22, RNA in situ) PMID:14681479; (TS22, RNA in situ) PMID:17175204
- Crabp1: (TS22, RNA in situ) PMID:14681479; (TS15, RNA in situ) PMID:8075432
- Slc6a17 (solute carrier family 6 (neurotransmitter transporter), member 17): (TS22, RNA in situ) PMID:14681479
- Nfia: (TS22, RNA in situ) PMID:14681479
- Atcay: (TS23, RNA in situ) PMID:21267068
- Gpc3: (TS17, RNA in situ) PMID:17107664
- Gna12 (guanine nucleotide binding protein, alpha 12): (TS19, RNA in situ) PMID:16602821
- Cpxm1: (TS22, RNA in situ) PMID:14681479
- Jph4: (TS23, RNA in situ) PMID:21267068; (TS19, RNA in situ) PMID:16602821
- Abracl: (TS22, RNA in situ) PMID:14681479
- Jag1: (TS19, RNA in situ) PMID:16602821
- Ghr: (TS19, RNA in situ) PMID:16602821
- Gpam: (TS22, RNA in situ) PMID:14681479
- Esr1: (TS22, RNA in situ) PMID:14681479
- Atf6b: (TS22, RNA in situ) PMID:14681479
- Sirt6 (sirtuin 6): (TS19, RNA in situ) PMID:16602821
- Fuca1 (fucosidase, alpha-L- 1, tissue): (TS22, RNA in situ) PMID:14681479
- Rxra: (TS17, RNA in situ) PMID:15618518; (TS18, RNA in situ) PMID:15618518
- Ehf: (TS19, RNA in situ) PMID:16602821
- Efna5: (TS22, RNA in situ) PMID:14681479; (TS19, RNA in situ) PMID:16602821; 1 more
- Ccnc: (TS19, RNA in situ) PMID:16602821
- Artn: (TS19, RNA in situ) PMID:16602821
- Atp6v1h: (TS22, RNA in situ) PMID:14681479
- Mir485: (TS23, RNA in situ) PMID:21267068
- Ndrg2: (TS22, RNA in situ) PMID:14681479; (TS19, RNA in situ) PMID:22143493
- Nr5a1: (TS22, RNA in situ) PMID:14681479; (TS22, RNA in situ) PMID:9121493; 3 more
- Smarca1: (TS19, RNA in situ) PMID:16602821
- Zfp322a: (TS19, RNA in situ) PMID:16602821
- Ezr: (TS15, RNA in situ) PMID:15465499; (TS23, RNA in situ) PMID:15465499; 6 more
- Cp: (TS19, RNA in situ) PMID:16602821; (TS22, RNA in situ) PMID:14681479
- Phactr4: (TS19, RNA in situ) PMID:16602821
- Pofut2: (TS22, RNA in situ) PMID:14681479
- Plcz1: (TS22, RNA in situ) PMID:14681479
- Ptgis: (TS22, RNA in situ) PMID:14681479
- Rnd3: (TS19, RNA in situ) PMID:16602821
- Cripto: (TS28, RNase protection) PMID:7916676
- E4f1: (TS22, RNA in situ) PMID:14681479
- Ndufa2 (NADH:ubiquinone oxidoreductase subunit A2): (TS22, RNA in situ) PMID:14681479
- Sv2c: (TS22, RNA in situ) PMID:14681479
- Gpr37: (TS19, RNA in situ) PMID:16602821
- Abhd5: (TS19, RNA in situ) PMID:16602821
- Kars1: (TS22, RNA in situ) PMID:14681479
- Gdf15: (TS28, RT-PCR) PMID:10524241
- Epb41l2: (TS19, RNA in situ) PMID:16602821
- Cacng7: (TS19, RNA in situ) PMID:16602821
- Gucy1a1 (guanylate cyclase 1, soluble, alpha 1): (TS22, RNA in situ) PMID:14681479
- Pafah1b3: (TS22, RNA in situ) PMID:14681479; (TS25, RNA in situ) PMID:22522921; 2 more
- Foxb1 (forkhead box B1): (TS22, RNA in situ) PMID:20436479; (TS22, RNA in situ) PMID:14681479; 8 more
- Ptprg (protein tyrosine phosphatase receptor type G): (TS19, RNA in situ) PMID:16602821; (TS22, knock-in reporter) PMID:16782895; 1 more
- Aup1: (TS19, RNA in situ) PMID:16602821
- Slc14a1: (TS22, RNA in situ) PMID:14681479
- Zic5: (TS17, RNA in situ) PMID:15618518; (TS17, RNA in situ) PMID:15736266; 2 more
- Cdca5 (cell division cycle associated 5): (TS22, RNA in situ) PMID:14681479
- Bmp1: (TS19, RNA in situ) PMID:16602821
- Abcg1: (TS22, RNA in situ) PMID:14681479
- Wnt6: (TS19, RNA in situ) PMID:18364260; (TS22, RNA in situ) PMID:14681479
- Mef2c: (TS22, RNA in situ) PMID:14681479; (TS19, RNA in situ) PMID:16602821
- Prkaca: (TS22, RNA in situ) PMID:14681479
- Cacna1s: (TS19, RNA in situ) PMID:16602821
- Cadps: (TS19, RNA in situ) PMID:16602821
- Smpd3: (TS22, RNA in situ) PMID:14681479
- Ubash3b: (TS23, RNA in situ) PMID:21267068
- Cnot6: (TS22, RNA in situ) PMID:14681479; (TS28, western) PMID:21741365
- Grm3: (TS22, RNA in situ) PMID:14681479
- Nkx1-2: (TS17, RNA in situ) PMID:15618518; (TS22, RNA in situ) PMID:10681422; 1 more
- Akap8: (TS19, RNA in situ) PMID:16602821; (TS22, RNA in situ) PMID:14681479
- Pitpnc1: (TS19, RNA in situ) PMID:16602821
- Elf4: (TS22, RNA in situ) PMID:14681479
- Snw1: (TS22, RNA in situ) PMID:14681479
- Gp1bb: (TS19, RNA in situ) PMID:16602821
- Zfp423: (TS22, RNA in situ) PMID:14681479
- Ccr4: (TS19, RNA in situ) PMID:16602821
- Agl: (TS22, RNA in situ) PMID:14681479
- Wiz: (TS19, RNA in situ) PMID:16602821; (TS22, RNA in situ) PMID:9795207
- Foxk1: (TS19, RNA in situ) PMID:16602821
- Srsf1: (TS19, RNA in situ) PMID:16602821
- Stradb: (TS19, RNA in situ) PMID:16602821
- Rptor: (TS19, RNA in situ) PMID:16602821
- Thra: (TS22, RNA in situ) PMID:14681479
- Lrfn2: (TS19, RNA in situ) PMID:16602821; (TS25, RNA in situ) PMID:16828986; 1 more
- Rack1: (TS19, immunohistochemistry) PMID:16414032; (TS19, RNA in situ) PMID:16414032
- Chat: (TS22, RNA in situ) PMID:14681479; (TS19, RNA in situ) PMID:16602821
- Slc25a14: (TS23, RNA in situ) PMID:21267068
- Srpk1 (serine/arginine-rich protein specific kinase 1): (TS22, RNA in situ) PMID:14681479
- Vim: (TS17, immunohistochemistry) PMID:12453462; (TS22, RNA in situ) PMID:14681479
- Ivd: (TS22, RNA in situ) PMID:14681479
- Fkbp2: (TS19, RNA in situ) PMID:16602821
- Rars1: (TS22, RNA in situ) PMID:14681479
- Wnt8a (WNT family member 8A): (TS22, RNA in situ) PMID:14681479
- Scgn (secretagogin, EF-hand calcium binding protein): (TS23, immunohistochemistry) PMID:20529129
- Mrps17: (TS18, RNA in situ) PMID:15618518; (TS17, RNA in situ) PMID:15618518
- Bbs7: (TS19, RNA in situ) PMID:16602821
- Syp: (TS25, RNA in situ) PMID:24694561; (TS19, RNA in situ) PMID:16602821; 3 more
- Psph: (TS22, RNA in situ) PMID:14681479
- Foxp3: (TS19, RNA in situ) PMID:16602821
- En2: (TS20, RNA in situ) PMID:9880598; (TS20, immunohistochemistry) PMID:19940436
- Plk3: (TS19, RNA in situ) PMID:16602821
- Mpc1 (mitochondrial pyruvate carrier 1): (TS19, RNA in situ) PMID:16602821
- Enpp2 (ectonucleotide pyrophosphatase/phosphodiesterase 2): (TS19, RNA in situ) PMID:16602821; (TS22, RNA in situ) PMID:14681479
- Hes5: (TS15, RNA in situ) PMID:23674600; (TS15, RNA in situ) PMID:20059953; 6 more
- Ccnt1: (TS19, RNA in situ) PMID:16602821
- Epyc: (TS19, RNA in situ) PMID:16602821
- Grk2: (TS19, RNA in situ) PMID:16602821
- Prkcd: (TS19, RNA in situ) PMID:16602821
- Nrp2: (TS19, RNA in situ) PMID:16602821
- Pbx3: (TS20, RNA in situ) PMID:16434237; (TS21, RNA in situ) PMID:16434237; 1 more
- Btbd17: (TS19, RNA in situ) PMID:16602821
- Epha2: (TS19, RNA in situ) PMID:7609620; (TS19, RNA in situ) PMID:16602821; 1 more
- Fam89b: (TS24, RNA in situ) PMID:10512749
- Gls2: (TS22, RNA in situ) PMID:14681479
- Mapkbp1: (TS22, RNA in situ) PMID:14681479; (TS19, RNA in situ) PMID:16602821
- Acsl6: (TS23, RNA in situ) PMID:21267068; (TS22, RNA in situ) PMID:14681479
- Umad1: (TS19, RNA in situ) PMID:16602821
- Cxcl5: (TS19, RNA in situ) PMID:16602821
- Dpf1: (TS22, RNA in situ) PMID:14681479; (TS19, RNA in situ) PMID:16602821
- Lix1 (limb and CNS expressed 1): (TS22, RNA in situ) PMID:14681479
- Sfrp4: (TS22, RNA in situ) PMID:14681479; (TS17, RNA in situ) PMID:35831952
- Tars3: (TS22, RNA in situ) PMID:14681479
- Cdh6: (TS19, RNA in situ) PMID:16602821; (TS19, immunohistochemistry) PMID:11171339; 2 more
- Pcx: (TS22, RNA in situ) PMID:14681479
- Mccc1: (TS22, RNA in situ) PMID:14681479
- Gldc: (TS19, RNA in situ) PMID:16602821
- Pkia: (TS22, RNA in situ) PMID:14681479
- Gcat: (TS22, RNA in situ) PMID:14681479
- Cerk: (TS22, RNA in situ) PMID:14681479
- Gpr12: (TS22, RNA in situ) PMID:12574419
- Ahcyl2: (TS22, RNA in situ) PMID:14681479
- Cryge: (TS19, RNA in situ) PMID:16602821
- Or1e21: (TS19, RNA in situ) PMID:16602821
- Septin5: (TS22, RNA in situ) PMID:14681479
- Lypd1: (TS23, RNA in situ) PMID:21267068
- Ntsr1: (TS19, RNA in situ) PMID:16602821
- Xpo4: (TS19, RNA in situ) PMID:16602821
- Hacd3: (TS19, RNA in situ) PMID:16602821
- Syt13: (TS22, RNA in situ) PMID:14681479
- Zfp521: (TS19, RNA in situ) PMID:16602821
- Dvl1 (dishevelled segment polarity protein 1): (TS19, RNA in situ) PMID:16602821; (TS28, RNA in situ) PMID:16487141; 1 more
- Whrn: (TS20, RNA in situ) PMID:16434480; (TS22, RNA in situ) PMID:16434480
- Epha4: (TS18, immunohistochemistry) PMID:14516691; (TS23, immunohistochemistry) PMID:14516691; 10 more
- Kcnj9: (TS19, RNA in situ) PMID:16602821
- Ak4: (TS22, RNA in situ) PMID:14681479; (TS19, RNA in situ) PMID:16602821
- Tac1: (TS22, RNA in situ) PMID:14681479
- Atf5: (TS22, RNA in situ) PMID:14681479

Structure: diencephalon
Identifier: EMAPA:16896
Parent terms: part of future forebrain; part of forebrain
Child terms with annotated genes: future neurohypophysis (41); diencephalon gland (46); 3rd ventricle (114); diencephalon floor plate (68); diencephalon lamina terminalis (31); diencephalon lateral wall (1179); diencephalon roof plate (158); epithalamus (328); hypothalamus (4120); thalamus (3846); diencephalon meninges (141); diencephalon internal capsule (3); anterior commissure (42); diencephalon marginal layer (29); diencephalon ventricular layer (788); diencephalon mantle layer (731); optic tract (23); prethalamus (169); pituitary gland (2622); zona limitans intrathalamica (36); prosomere (54); diencephalon subventricular zone (9); diencephalon vascular element (4)
